Organism: Homo sapiens
Source: DisGeNET, curated associations
Class: Disease or Syndrome

Associated genes (57):
- STAT3 (signal transducer and activator of transcription 3): score 0.70; CTD; 1 papers
- CARD14 (caspase recruitment domain family member 14): score 0.70; CTD, GENOMICS_ENGLAND; 3 papers
- VEGFA (vascular endothelial growth factor A): score 0.60; CTD; 1 papers
- IL12B (interleukin 12B): score 0.50; CTD; 3 papers
- IL13 (interleukin 13): score 0.50; CTD; 2 papers
- TNFAIP3 (TNF alpha induced protein 3): score 0.50; CTD; 2 papers
- TYK2 (tyrosine kinase 2): score 0.50; CTD; 1 papers
- TNIP1 (TNFAIP3 interacting protein 1): score 0.50; CTD; 2 papers
- TRAF3IP2 (TRAF3 interacting protein 2): score 0.50; CTD; 3 papers
- ERAP1 (endoplasmic reticulum aminopeptidase 1): score 0.50; CTD; 4 papers
- IL23R (interleukin 23 receptor): score 0.50; CTD; 3 papers
- RNF114 (ring finger protein 114): score 0.47; CTD; 1 papers
- NOS2 (nitric oxide synthase 2): score 0.44; CTD; 1 papers
- IFIH1 (interferon induced with helicase C domain 1): score 0.44; CTD; 1 papers
- GJB2 (gap junction protein beta 2): score 0.43; CTD; 2 papers
- RIGI (RNA sensor RIG-I): score 0.42; CTD; 1 papers
- FBXL19 (F-box and leucine rich repeat protein 19): score 0.41; CTD; 1 papers
- CSMD1 (CUB and Sushi multiple domains 1): score 0.41; CTD; 1 papers
- CRP (C-reactive protein): score 0.40; CTD; 1 papers
- HLA-C (major histocompatibility complex, class I, C): score 0.40; CTD; 2 papers
- IL1B (interleukin 1 beta): score 0.40; CTD; 1 papers
- IL4 (interleukin 4): score 0.40; CTD; 1 papers
- IL6 (interleukin 6): score 0.40; CTD; 1 papers
- SERPINB8 (serpin family B member 8): score 0.40; CTD; 1 papers
- S100A7 (S100 calcium binding protein A7): score 0.40; CTD; 1 papers
- TNF (tumor necrosis factor): score 0.40; CTD; 2 papers
- TP53 (tumor protein p53): score 0.40; CTD; 1 papers
- IL23A (interleukin 23 subunit alpha): score 0.40; CTD; 2 papers
- LCE3B (late cornified envelope 3B): score 0.40; CTD; 1 papers
- LCE3C (late cornified envelope 3C): score 0.40; CTD; 1 papers
- IL36RN (interleukin 36 receptor antagonist): score 0.38; CTD; 0 papers
- TGFA (transforming growth factor alpha): score 0.37; CTD; 1 papers
- APOE (apolipoprotein E): score 0.36; CTD; 1 papers
- REL (REL proto-oncogene, NF-kB subunit): score 0.36; CTD; 1 papers
- CSF2 (colony stimulating factor 2): score 0.35; CTD; 1 papers
- PPARG (peroxisome proliferator activated receptor gamma): score 0.34; CTD; 1 papers
- CAT (catalase): score 0.33; CTD; 1 papers
- NFKBIA (NFKB inhibitor alpha): score 0.33; CTD; 1 papers
- PCNA (proliferating cell nuclear antigen): score 0.33; CTD; 1 papers
- ZNF816 (zinc finger protein 816): score 0.33; CTD; 2 papers
- IFNLR1 (interferon lambda receptor 1): score 0.33; CTD; 1 papers
- RUNX3 (RUNX family transcription factor 3): score 0.32; CTD; 1 papers
- MKI67 (marker of proliferation Ki-67): score 0.32; CTD; 1 papers
- REN (renin): score 0.32; CTD; 1 papers
- PTTG1 (PTTG1 regulator of sister chromatid separation, securin): score 0.32; CTD; 1 papers
- VNN3P (vanin 3, pseudogene): score 0.32; CTD; 1 papers
- SOD2 (superoxide dismutase 2): score 0.31; CTD; 1 papers
- VNN2 (vanin 2): score 0.31; CTD; 1 papers
- VNN1 (vanin 1): score 0.31; CTD; 1 papers
- CYP2S1 (cytochrome P450 family 2 subfamily S member 1): score 0.31; CTD; 1 papers
- LCE3D (late cornified envelope 3D): score 0.31; CTD; 2 papers
- TAGAP (T cell activation RhoGTPase activating protein): score 0.31; CTD; 1 papers
- HCAR2 (hydroxycarboxylic acid receptor 2): score 0.31; CTD; 1 papers
- CP (ceruloplasmin): score 0.30; CTD; 1 papers
- CARM1 (coactivator associated arginine methyltransferase 1): score 0.30; CTD; 1 papers
- ZC3H12C (zinc finger CCCH-type containing 12C): score 0.30; CTD; 1 papers
- AP1S3 (adaptor related protein complex 1 subunit sigma 3): score 0.30; CTD; 0 papers

Disease: Psoriasis
UMLS: C0033860
